Transcription factor: ZNF706 (zinc finger protein 706)
Species: Homo sapiens
Database: ChEA3 tissue library, ovary
Content: genes co-expressed with the factor in samples of this tissue

Co-expressed genes (300):
BANF1, POLR2K, COX6C, EIF1, UBE2B, SMDT1, MRPL22, TIMM10, SNRPF, NOP16, C11orf98, SNU13, UQCRB, BRK1, JAGN1, UBE2V2, UBE2V1, POMP, SKP1, CHCHD4, ATP5MJ, SLC25A5, TRMT112, ZHX1-C8orf76, PRR13,
TPRKB, MRPL47, EMC3, SPCS2, DGUOK, LSM12, DCAF13, EMC2, NDUFB9, LSM6, MRPL2, LSM5, TMEM258, NOP10, PSMF1, DYNLL1, SLIRP, BNIP1, ATP5ME, RBM4, PDZD11, RBX1, NDUFA12, SNRPE, RABIF,
ITGB1BP1, RP11-253E3.1, PFDN1, CMC1, BOLA3, MICOS10, COA3, DBI, TMA7, EXOSC8, AP003419.11, HIKESHI, RP11-134G8.6, LAMTOR2, COX6A1, TIMM8A, METTL1, MANBAL, PBDC1, HSPE1, PSMB1, ATP6V0E1, COX4I1, PSMB3, NOP58,
SAP18, RPP21, PSMA4, OCIAD2, FARSB, RPL23A, SNRPC, TMA16, PTRH2, HIGD2A, TRIAP1, TXN, MED4, PAIP2, SEM1, NGDN, EIF1B, SARNP, COMMD3, ATP5MC1, COX7A2, S100A13, SFT2D1, DPY30, RPL30,
PSMB7, TMEM126A, RBM8A, PSMG2, NDUFB8, NAA20, NDUFA2, NDUFAF4, GNG5, METTL18, NDUFAB1, NT5C3A, EEF1AKMT1, PSMB6, BCAP31, UBE2N, GEMIN7, CWC25, MTHFS, GABARAPL2, FUNDC1, MRPL33, MRPL18, EIF3H, NEDD8,
RIDA, CCDC59, TXNDC17, ATP5F1E, SRP14, PYM1, KGD4, RAE1, PSMA3, SSBP1, SUMO1, FRG1, RNF114, TMEM60, MCTS1, MRPS7, PDCL3, CIAPIN1, RPL13AP7, SNRPA1, PMAIP1, LYSET, ATP5MC2, POLR2H, COPS6,
PSMB2, CD58, HMCES, SNW1, MRPL36, TOMM5, SEC61B, NDUFA1, KRTCAP2, MRPL27, SERF2, RBIS, ERAL1, RPLP1, CISD1, FKBP1A, NOB1, ORMDL2, MRPL32, RAMAC, COA6, TMEM208, RPL26L1, OSER1, LSM1,
CDK2AP2, RPS19, MTIF3, RPA3, HMOX2, RSL1D1, COMMD6, RPL36A, RPL8, UBE2L3, SBDS, DPM1, TATDN1, COX7A2L, ATOX1, MRPL49, SELENOK, DNAJC19, RPL15, MRPL16, MRPL1, PEX11B, SRSF3, RP11-393N4.2, SUCLG1,
HPRT1, PSMC1, MRPL13, TRAPPC1, RPL7P56, PFDN4, SF3B6, CNBP, MRPS21, DNAJC8, DAD1, TIMCC, RPP40, TOMM6, PRPF38A, PSMA2, SFXN4, REEP5, MDH2, SBDSP1, ATP5PO, NBDY, MRPL11, MRPS17, PSMA7,
PTRHD1, S100A11, LAMTOR1, RSL24D1, PRELID3B, PIN4, RP11-762I7.5, COX16, TIMM23, RPL12P12, UQCRQ, NHP2, LCMT1, COX17, SRP19, C8orf76, RPP30, MTERF3, MAGOHB, ATP6V1F, VPS29, NDUFA6, CYSTM1, TZMP1, RIPK2,
RPS18P12, RP11-613M5.2, PSMD12, ARPC3, RP11-48B14.1, RPL34, ABT1, RNASEH1, ERH, PABPC1P3, DYNLRB1, ATP5MG, MRPS18C, PIERCE1, AK6, MEA1, TMEM11, RPL21P28, HMGB1, BOLA2, APEX2, EIF3J, FKBP1C, SMNDC1, COPS9,
C1orf53, TAF9, NKX3-1, NAPA, UBE2T, SLC25A19, TMEM177, ABITRAM, RP11-108M9.5, DAP3, EAPP, CMC4, H3-3B, SHLD3, MRPL24, DCTPP1, CHMP5, NDUFV2, PDRG1, LSM10, RP11-627K11.1, USP2, ZC3HC1, CIAO2B, RPL7P44
